Organism: Homo sapiens
Source: Alliance of Genome Resources disease annotations
Evidence codes: IEP expression pattern

Associated genes (4):
- IFNG (interferon gamma): marker, IEP PMID:2145107
- CCR5 (C-C motif chemokine receptor 5): marker, IEP PMID:17457607
- IL4 (interleukin 4): marker, IEP PMID:2145107
- SLC6A4 (solute carrier family 6 member 4): marker, IEP PMID:23989888

Further genes annotated to more specific terms (24):
- IL32 (interleukin 32)
- HMOX1 (heme oxygenase 1)
- MMP2 (matrix metallopeptidase 2)
- CD163 (CD163 molecule)
- TLR2 (toll like receptor 2)
- COL1A1 (collagen type I alpha 1 chain)
- SOD1 (superoxide dismutase 1)
- HLA-DQA1 (major histocompatibility complex, class II, DQ alpha 1)
- IL10 (interleukin 10)
- TLR4 (toll like receptor 4)
- MBL2 (mannose binding lectin 2)
- IL17A (interleukin 17A)
- CSF2 (colony stimulating factor 2)
- CAT (catalase)
- NFE2L2 (NFE2 like bZIP transcription factor 2)
- TNF (tumor necrosis factor)
- LTA (lymphotoxin alpha)
- CCL4 (C-C motif chemokine ligand 4)
- SLC11A1 (solute carrier family 11 member 1)
- CCR3 (C-C motif chemokine receptor 3)
- CXCL8 (C-X-C motif chemokine ligand 8)
- TLR9 (toll like receptor 9)
- FOXP3 (forkhead box P3)
- IL2RB (interleukin 2 receptor subunit beta)

Disease: leishmaniasis
A parasitic protozoa infectious disease that involves infection caused by protozoan parasite of the genus Leishmania, which is transmitted by the bite of sand fly (subfamily Phlebotominae).
Identifier: DOID:9065
Synonyms: leishmaniases
Parent terms: is a parasitic protozoa infectious disease; is a Euglenozoa Infections; is a Parasitic Skin Diseases
Child terms with annotated genes: cutaneous leishmaniasis (16); visceral leishmaniasis (15)
